peptidase activity
Homo sapiens, Harmonizome dataset GO Molecular Function Annotations 2015

Catalysis of the hydrolysis of a peptide bond. A peptide bond is a covalent bond formed when the carbon atom from the carboxyl group of one amino acid shares electrons with the nitrogen atom from the amino group of a second amino acid. (Gene Ontology, GO_0008233)

Link: http://amigo.geneontology.org/amigo/term/GO:0008233
Set type: molecular function

Genes (585):
ACE, ACE2, ACR, ACY1, ADAM10, ADAM11, ADAM12, ADAM15, ADAM17, ADAM18, ADAM19, ADAM2, ADAM20, ADAM21, ADAM22, ADAM23, ADAM28, ADAM29, ADAM30, ADAM32, ADAM33, ADAM7, ADAM8, ADAM9, ADAMDEC1,
ADAMTS1, ADAMTS10, ADAMTS12, ADAMTS13, ADAMTS14, ADAMTS15, ADAMTS16, ADAMTS17, ADAMTS18, ADAMTS19, ADAMTS2, ADAMTS20, ADAMTS3, ADAMTS4, ADAMTS5, ADAMTS6, ADAMTS7, ADAMTS8, ADAMTS9, ADAMTSL1, ADAMTSL2, ADAMTSL3, ADAMTSL4, ADAMTSL5, ADGB,
AEBP1, AFG3L2, AGA, AGBL1, AGBL2, AGBL3, AGBL4, AGBL5, AGTPBP1, ALG13, AMZ1, AMZ2, ANPEP, AOPEP, APEH, APH1A, APH1B, ASPRV1, ASRGL1, ASTL, ATG4A, ATG4B, ATG4C, ATG4D, ATP23,
ATP6AP2, ATXN3, ATXN3L, AZU1, BACE1, BACE2, BAP1, BLMH, BMP1, BRCC3, C1R, C1RL, C1S, C2, CAPN1, CAPN10, CAPN11, CAPN12, CAPN13, CAPN14, CAPN15, CAPN2, CAPN3, CAPN5, CAPN6,
CAPN7, CAPN8, CAPN9, CAPNS1, CAPNS2, CASP1, CASP10, CASP12, CASP14, CASP2, CASP3, CASP4, CASP5, CASP6, CASP7, CASP8, CASP9, CD46, CELA1, CELA2A, CELA2B, CELA3A, CELA3B, CFB, CFD,
CFI, CFLAR, CHMP1A, CLC, CLCA1, CLCA2, CLCA4, CLPP, CLPX, CLTRN, CMA1, CNDP1, CNDP2, COPS5, CORIN, CPA1, CPA2, CPA3, CPA4, CPA5, CPA6, CPB1, CPB2, CPD, CPE,
CPM, CPN1, CPO, CPQ, CPS1, CPVL, CPXM1, CPXM2, CPZ, CRBN, CTRB2, CTRC, CTRL, CTSA, CTSB, CTSC, CTSD, CTSE, CTSF, CTSG, CTSH, CTSK, CTSL, CTSO, CTSS,
CTSV, CTSW, CTSZ, CYLD, DCD, DDI1, DDI2, DESI1, DESI2, DHH, DNPEP, DPEP1, DPEP2, DPEP3, DPP10, DPP3, DPP4, DPP6, DPP7, DPP8, DPP9, ECE1, ECE2, ECEL1, EIF3F,
ELANE, ENDOU, ENPEP, ERAP1, ERAP2, ERMP1, ESPL1, F10, F11, F12, F2, F5, F7, F8, F9, FAM76B, FAP, FOLH1, FOLH1B, FURIN, GCA, GGH, GGT1, GGT5, GGT6,
GGT7, GZMA, GZMB, GZMH, GZMK, GZMM, HABP2, HGF, HGFAC, HM13, HMCES, HPN, HTRA1, HTRA2, HTRA3, HTRA4, IDE, IHH, IMMP1L, IMMP2L, JOSD1, JOSD2, KEL, KLK1, KLK10,
KLK11, KLK12, KLK13, KLK14, KLK15, KLK2, KLK3, KLK4, KLK5, KLK6, KLK7, KLK8, KLK9, KLKB1, KY, LAP3, LGMN, LMLN, LNPEP, LONP1, LONP2, LONRF1, LONRF2, LONRF3, LTA4H,
LTF, LVRN, MALT1, MASP1, MASP2, MBTPS1, MBTPS2, MEP1A, MEP1B, METAP1, METAP1D, METAP2, MIPEP, MME, MMEL1, MMP1, MMP10, MMP11, MMP12, MMP13, MMP14, MMP15, MMP16, MMP17, MMP19,
MMP2, MMP20, MMP21, MMP23B, MMP24, MMP25, MMP26, MMP27, MMP28, MMP3, MMP7, MMP8, MMP9, MPND, MST1, MST1L, MYRF, MYSM1, NAALAD2, NAALADL1, NAPSA, NCSTN, NDEL1, NLN, NPEPL1,
NPEPPS, NRDC, NRIP2, NRIP3, NUDT16, OMA1, OTUB1, OTUB2, OTUD1, OTUD3, OTUD4, OTUD5, OTUD6A, OTUD6B, OTUD7A, OTUD7B, OTULIN, OVCH1, P4HB, PAPLN, PAPPA, PAPPA2, PARK7, PARL, PCSK1,
PCSK2, PCSK4, PCSK5, PCSK6, PCSK7, PCSK9, PDCD6, PDIA3, PEF1, PEPD, PGA4, PGA5, PGC, PGPEP1, PGPEP1L, PHEX, PIGK, PIP, PITRM1, PLAT, PLAU, PLG, PM20D1, PMPCA, PMPCB,
PRCP, PREP, PREPL, PROC, PROZ, PRSS1, PRSS12, PRSS16, PRSS2, PRSS21, PRSS22, PRSS27, PRSS3, PRSS33, PRSS36, PRSS37, PRSS38, PRSS41, PRSS42P, PRSS45P, PRSS46P, PRSS48, PRSS50, PRSS53, PRSS54,
PRSS55, PRSS56, PRSS57, PRSS58, PRSS8, PRTN3, PSEN1, PSEN2, PSMA1, PSMA2, PSMA3, PSMA4, PSMA5, PSMA6, PSMA7, PSMA8, PSMB1, PSMB10, PSMB11, PSMB2, PSMB3, PSMB4, PSMB5, PSMB6, PSMB7,
PSMB8, PSMB9, PSMD14, RBP3, RCE1, RELN, REN, RHBDD1, RHBDD2, RHBDD3, RHBDF1, RHBDF2, RHBDL1, RHBDL2, RHBDL3, RNPEP, RNPEPL1, SCPEP1, SCRN1, SCRN2, SCRN3, SEC11A, SEC11C, SENP1, SENP2,
SENP3, SENP5, SENP6, SENP7, SENP8, SFRP1, SHH, SPCS1, SPCS2, SPCS3, SPG7, SPPL2A, SPPL2B, SPPL2C, SPPL3, SRI, ST14, STAMBP, STAMBPL1, TAF2, TASP1, THOP1, THSD4, TINAG, TINAGL1,
TLL1, TLL2, TMEM59, TMPRSS11A, TMPRSS11B, TMPRSS11D, TMPRSS11E, TMPRSS11F, TMPRSS12, TMPRSS13, TMPRSS15, TMPRSS2, TMPRSS3, TMPRSS4, TMPRSS5, TMPRSS6, TMPRSS7, TMPRSS9, TNFAIP3, TNIP1, TPP1, TPP2, TPSAB1, TPSD1, TPSG1,
TRABD2A, TRABD2B, TRAPPC12, TRHDE, TYSND1, UCHL1, UCHL3, UCHL5, UFD1, UFSP1, UFSP2, UNC5CL, UQCRC2, USP1, USP10, USP11, USP12, USP13, USP14, USP15, USP16, USP17L1, USP17L10, USP17L11, USP17L12,
USP17L13, USP17L17, USP17L18, USP17L19, USP17L2, USP17L20, USP17L21, USP17L22, USP17L3, USP17L5, USP18, USP19, USP2, USP20, USP21, USP22, USP24, USP25, USP26, USP27X, USP28, USP29, USP3, USP30, USP31,
USP32, USP33, USP34, USP35, USP36, USP37, USP38, USP4, USP40, USP42, USP43, USP44, USP45, USP46, USP47, USP48, USP49, USP5, USP51, USP6, USP7, USP8, USP9X, USP9Y, USPL1,
VCPIP1, XPNPEP1, XPNPEP2, XPNPEP3, YBEY, YME1L1, YOD1, ZFYVE9, ZMPSTE24, ZRANB1
